# wound healing spreading of epidermal cells

Organism: Homo sapiens
Source: miEAA, miRPathDB GO Biological process mature

microRNAs (10):
- hsa-miR-101-3p
- hsa-miR-128-3p
- hsa-miR-144-3p
- hsa-miR-145-5p
- hsa-miR-152-3p
- hsa-miR-196b-5p
- hsa-miR-205-5p
- hsa-miR-301a-5p
- hsa-miR-3690
- hsa-miR-543
